GO term: negative regulation of granulocyte macrophage colony-stimulating factor production
Species: Rattus norvegicus
Database: Gene Ontology annotations
Description: Any process that stops, prevents, or reduces the frequency, rate, or extent of granulocyte macrophage colony-stimulating factor production.
Identifier: GO:0032685
Synonyms: down regulation of granulocyte macrophage colony-stimulating factor production; down-regulation of granulocyte macrophage colony-stimulating factor production; downregulation of granulocyte macrophage colony-stimulating factor production; negative regulation of GM-CSF production; negative regulation of granulocyte macrophage colony stimulating factor production
Parent terms: is a negative regulation of cytokine production; is a regulation of granulocyte macrophage colony-stimulating factor production; is a negative regulation of protein metabolic process
Regulates: negatively regulates granulocyte macrophage colony-stimulating factor production
Aspect: biological process
Evidence codes: IEA electronic annotation; ISO sequence orthology

Genes annotated directly (1):
- Cd84 (CD84 molecule): involved in, IEA; ISO
